# integrin alpha1-beta1 complex

Organism: Macaca mulatta
Source: Gene Ontology annotations
Aspect: cellular component
Evidence codes: IBA biological aspect of ancestor; IEA electronic annotation

An integrin complex that comprises one alpha1 subunit and one beta1 subunit.

Genes annotated directly (2):
- ITGA1 (integrin subunit alpha 1): part of, IBA; IEA
- ITGB1 (integrin subunit beta 1): part of, IEA

Identifier: GO:0034665
Synonyms: alpha1-beta1 integrin complex; VLA-1 complex
Parent terms: is a integrin complex
